Organism: Homo sapiens
Source: miEAA, NPInter precursor

microRNAs (2):
- hsa-mir-150
- hsa-mir-181c

microRNA set: TRPA1
